Disease: SMALL PATELLA SYNDROME
Species: Homo sapiens
Database: DisGeNET, all sources
UMLS: C1840061
Class: Disease or Syndrome

Score 0.3 or more (1):
- TBX4 (T-box transcription factor 4)

Score below 0.1, mostly text-mined (20):
- GP6 (glycoprotein VI platelet)
- GAS6 (growth arrest specific 6)
- SMS (spermine synthase)
- SEPHS1 (selenophosphate synthetase 1)
- PDSS1 (decaprenyl diphosphate synthase subunit 1)
- SERPINC1 (serpin family C member 1)
- BDNF (brain derived neurotrophic factor)
- GAD2 (glutamate decarboxylase 2)
- ATXN3 (ataxin 3)
- OPRL1 (opioid related nociceptin receptor 1)
- PLA2G1B (phospholipase A2 group IB)
- PLA2G2A (phospholipase A2 group IIA)
- PLG (plasminogen)
- PNOC (prepronociceptin)
- SOX9 (SRY-box transcription factor 9)
- PLA2G6 (phospholipase A2 group VI)
- NOL3 (nucleolar protein 3)
- POU2F3 (POU class 2 homeobox 3)
- PEAR1 (platelet endothelial aggregation receptor 1)
- PGR-AS1 (PGR antisense RNA 1)
